# negative regulation of mammary gland epithelial cell proliferation

Organism: Mus musculus
Source: Gene Ontology annotations
Aspect: biological process
Evidence codes: IEA electronic annotation; IMP mutant phenotype; ISO sequence orthology

Any process that stops, prevents or reduces the rate or extent of mammary gland epithelial cell proliferation.

Genes annotated directly (7):
- Etv4 (ets variant 4): acts upstream of or within, IMP PMID:18977342
- Robo1 (roundabout guidance receptor 1): involved in, ISO
- Cdkn2a (cyclin dependent kinase inhibitor 2A): acts upstream of or within, IMP (negatively regulates mammary gland epithelial cell proliferation) PMID:15105443
- Gata3 (GATA binding protein 3): involved in, IEA; ISO
- Brca2 (breast cancer 2, early onset): involved in, IEA; ISO
- Zfas1 (zinc finger, NFX1-type containing 1, antisense RNA 1): acts upstream of or within, IMP PMID:21460236
- Phb2 (prohibitin 2): acts upstream of or within, IMP (negatively regulates mammary gland epithelial cell proliferation) PMID:17065319

Identifier: GO:0033600
Synonyms: down regulation of mammary gland epithelial cell proliferation; down-regulation of mammary gland epithelial cell proliferation; downregulation of mammary gland epithelial cell proliferation
Parent terms: is a regulation of mammary gland epithelial cell proliferation; is a negative regulation of epithelial cell proliferation; is a negative regulation of multicellular organismal process
Regulates: negatively regulates mammary gland epithelial cell proliferation
